Organism: Homo sapiens
Source: Gene Ontology annotations
Aspect: biological process
Evidence codes: IDA direct assay; IEA electronic annotation; IMP mutant phenotype

Genes annotated directly (4):
- ORMDL3 (ORMDL sphingolipid biosynthesis regulator 3): acts upstream of or within, IMP PMID:25691431
- ORMDL2 (ORMDL sphingolipid biosynthesis regulator 2): acts upstream of or within, IMP PMID:25691431
- ORMDL1 (ORMDL sphingolipid biosynthesis regulator 1): acts upstream of or within, IMP PMID:25691431
- SPHK1 (sphingosine kinase 1): involved in, IDA PMID:16118219; IEA

Further genes annotated to more specific terms (1):
- PRKAA1 (protein kinase AMP-activated catalytic subunit alpha 1)

GO term: negative regulation of ceramide biosynthetic process
Any process that stops, prevents or reduces the frequency, rate or extent of a ceramide biosynthetic process.
Identifier: GO:1900060
Synonyms: down regulation of ceramide anabolism; down regulation of ceramide biosynthesis; down regulation of ceramide formation; down regulation of ceramide synthesis; down-regulation of ceramide anabolism; down-regulation of ceramide biosynthesis
Parent terms: is a negative regulation of sphingolipid biosynthetic process; is a regulation of ceramide biosynthetic process
Regulates: negatively regulates ceramide biosynthetic process
Child terms with annotated genes: negative regulation of glucosylceramide biosynthetic process (1)
